Organism: Homo sapiens
Source: Probes & Drugs

Targets (25):
- GABRQ (gamma-aminobutyric acid type A receptor subunit theta): positive allosteric modulator, agonist
- GABRA5 (gamma-aminobutyric acid type A receptor subunit alpha5): positive allosteric modulator, agonist
- GABRG2 (gamma-aminobutyric acid type A receptor subunit gamma2): biochemical pActivity 4.34
- GABRB3 (gamma-aminobutyric acid type A receptor subunit beta3): positive allosteric modulator, agonist
- PGR (progesterone receptor): biochemical pActivity 4.68
- GABRG1 (gamma-aminobutyric acid type A receptor subunit gamma1): positive allosteric modulator, agonist
- LDHB (lactate dehydrogenase B): inhibitor
- KDR (kinase insert domain receptor): biochemical pActivity 4.67
- GABRA2 (gamma-aminobutyric acid type A receptor subunit alpha2): positive allosteric modulator, agonist
- SLC6A3 (solute carrier family 6 member 3): biochemical pActivity 5.33
- GABRE (gamma-aminobutyric acid type A receptor subunit epsilon): positive allosteric modulator, agonist
- GABRP (gamma-aminobutyric acid type A receptor subunit pi): positive allosteric modulator, agonist
- GABRA1 (gamma-aminobutyric acid type A receptor subunit alpha1): biochemical pActivity 4.34
- GABRB1 (gamma-aminobutyric acid type A receptor subunit beta1): positive allosteric modulator, agonist
- GABRG3 (gamma-aminobutyric acid type A receptor subunit gamma3): positive allosteric modulator, agonist
- PDE4A (phosphodiesterase 4A): biochemical pActivity 4.83
- AR (androgen receptor): biochemical pActivity 5.52
- MAOA (monoamine oxidase A): biochemical pActivity 4.61
- GABRD (gamma-aminobutyric acid type A receptor subunit delta): positive allosteric modulator, agonist
- GABRA3 (gamma-aminobutyric acid type A receptor subunit alpha3): positive allosteric modulator, agonist
- LDHA (lactate dehydrogenase A): inhibitor
- SLC6A2 (solute carrier family 6 member 2): biochemical pActivity 5.44
- GABRA6 (gamma-aminobutyric acid type A receptor subunit alpha6): positive allosteric modulator, agonist
- GABRB2 (gamma-aminobutyric acid type A receptor subunit beta2): biochemical pActivity 4.34
- GABRA4 (gamma-aminobutyric acid type A receptor subunit alpha4): positive allosteric modulator, agonist

Compound: STIRIPENTOL
